Relations of Homo sapiens CXCL12 in MSigDB transcription factor motif sets, through Pathway Commons

CXCL12 has its expression controlled by FOXO4; SP1; TCF3.